Organism: Homo sapiens
Source: TransmiR v3, ChIP-seq

Level 1: binding at a predicted promoter (47):
- hsa-let-7c
- hsa-mir-10392
- hsa-mir-10396a
- hsa-mir-10399
- hsa-mir-12116
- hsa-mir-1244-1
- hsa-mir-1248
- hsa-mir-125b-2
- hsa-mir-1271
- hsa-mir-15a
- hsa-mir-15b
- hsa-mir-16-1
- hsa-mir-16-2
- hsa-mir-1913
- hsa-mir-196b
- hsa-mir-198
- hsa-mir-199a-2
- hsa-mir-214
- hsa-mir-3170
- hsa-mir-3173
- hsa-mir-320e
- hsa-mir-3605
- hsa-mir-3610
- hsa-mir-3613
- hsa-mir-3620
- hsa-mir-3648-2
- hsa-mir-3666
- hsa-mir-3678
- hsa-mir-4442
- hsa-mir-4635
- hsa-mir-4745
- hsa-mir-4746
- hsa-mir-4753
- hsa-mir-548aq
- hsa-mir-548t
- hsa-mir-6090
- hsa-mir-613
- hsa-mir-636
- hsa-mir-6724-2
- hsa-mir-6825
- hsa-mir-6850
- hsa-mir-6889
- hsa-mir-7-3
- hsa-mir-7706
- hsa-mir-7976
- hsa-mir-9718
- hsa-mir-99a

Level 2: binding at a promoter supported by high-throughput data (18):
hsa-let-7f-2, hsa-mir-1255b-2, hsa-mir-1296, hsa-mir-30c-1, hsa-mir-30e, hsa-mir-3130-2, hsa-mir-3944, hsa-mir-4438, hsa-mir-4485, hsa-mir-4642, hsa-mir-4655, hsa-mir-5006, hsa-mir-548d-1, hsa-mir-619, hsa-mir-6797, hsa-mir-7111, hsa-mir-933, hsa-mir-98

Transcription factor: BRPF1 (bromodomain and PHD finger containing 1)
